Organism: Xenopus tropicalis
Source: Xenbase phenotype annotations

Genes whose perturbation gives this phenotype (1):
- cfap45 (cilia and flagella associated protein 45): CRISPR PMID:37172641

Phenotype: abnormal microtubule morphology
Any unspecified morphological anomaly of the microtubule, such as, for example, abnormal shape or colour.
Identifier: XPO:0102520
Synonyms: abnormal morphology of microtubule
